Ductal cell, pancreas
Homo sapiens, Human Reference Atlas ASCT+B tables

Located in: Intercalated duct
Organ: pancreas

Gene markers (2):
- Advillin
- HPGDS (hematopoietic prostaglandin D synthase)
